Organism: Homo sapiens
Source: LncTarD

Positively regulated targets (2):
- HDAC1 (histone deacetylase 1): Non-small cell lung cancer, interact with protein, cell metastasis(+); PMID 28473661
- DDX23 (DEAD-box helicase 23): Non-small cell lung cancer, interact with protein, cell metastasis(+); PMID 28473661

Regulator (lncRNA or gene): LINC00630 (long independently transcribed non-coding RNA 630)
